# rhythmic excitation

Organism: Drosophila melanogaster
Source: Gene Ontology annotations
Aspect: biological process
Evidence codes: IMP mutant phenotype

Any process involved in the generation of rhythmic, synchronous excitatory synaptic inputs in a neural circuit.

Genes annotated directly (1):
- GluRIID (Glutamate receptor IID): involved in, IMP PMID:15788777

Identifier: GO:0043179
Parent terms: is a rhythmic synaptic transmission
